Organism: Homo sapiens
Source: ChEA3 tissue library, breast
Content: genes co-expressed with the factor in samples of this tissue

Co-expressed genes (300):
ABCE1 TTC27 NOC3L GLRX3 CHAC2 TXNDC9 PSMA1 DDX21 AASDHPPT FASTKD2 WDR43 NAE1 PGM2 POLR1B RARS1 MCMBP CCT8 MRPL39 PDSS1 UTP15 NUDCD1 ETF1 EIF2S1 TRMT11 BORA
NPM1 DCUN1D5 LRRC40 METAP1 BTBD10 C1QBP POLR3B HSPD1 DEPDC1B CIP2A ASNSD1 IPO11 CHUK IPO7 MAD2L1 STRAP TFB2M COPB1 DNM1L KIF14 GTF2H1 NEDD1 KNSTRN NDC1 CCNA2
RLIG1 PI4K2B POLR3G ALKBH8 XRCC4 RRM1 CAPZA1 PPAT CCT4 HEATR1 API5 OIP5 SUCLA2 WDR3 GEMIN5 RAN PSMD14 SLC25A32 MRPL19 NFXL1 PEX3 NOLC1 FASTKD3 ABCB10 PARPBP
PLK4 DNA2 TRUB1 DLAT ORC3 KPNA3 NCAPG KIF23 RECQL TCP1 CDC23 NEIL3 GART TTK MMADHC UCHL5 COMMD8 VRK1 RAD18 CSE1L WDCP C5orf34 COPS4 RP11-717K11.2 RRAS2
LTV1 NUP58 SMARCAD1 CEBPZ FARSB PRIM1 RPAP3 DHX15 WDHD1 PAQR3 NUP54 MED21 CUL2 LRPPRC ATP5PB GPN3 ARHGAP11A MZT1 NAA50 PAK1IP1 CDK1 KIF11 URB2 NAA15 PAICS
PPID SPRTN BUB1B GLMN DHX9 CAMSAP2 NAT10 GFM2 GNPDA2 AHCTF1 XRCC5 KIF20B SDHD MAK16 OBI1 DCAF13 BUB1 CCNB1 BCCIP PRMT5 CKAP5 ABRAXAS2 PPIL1 ATP5F1C ACTL6A
MRPL13 NIPA2 SRPK1 ELP1 SMAD5 IDE HSPA14 DDX50 SNRNP40 DLGAP5 LARP4 UCHL3 CYCS GLRX2 BRMS1L EIF3M BBS7 PTPN11 SRP72 ASCC3 ZMYM1 TRMT61B NUDT15 CEP55 PPP4R1
COPS2 NOL10 CAB39 HAT1 NIF3L1 OPA1 GRSF1 G3BP1 PRIM2 XPO4 RWDD4 CARNMT1 NUP37 POLE2 VDAC1 NUP205 PDS5A SKA3 AGPAT5 CDC7 TRMT10C ERCC8 MRPS27 SPCS3 CCNB2
SELENOI HMGN4 CUL5 RPE RBM45 RFC3 PPA1 RNF6 GDI2 ZW10 CCT7 MNAT1 PNO1 IDH3A TIMM23 MRPS35 NCAPH PPP1CC IMPA1 TBCE DUXAP8 CCT3 BMAL2 TFAM FAR1
FH CDC123 CHCHD4 DEPDC1 PUS7 WASHC4 LTA4H HMMR IARS1 CCDC138 RAD51AP1 KIF18A PRDX3 COX10 NIP7 NUP133 THAP1 RACGAP1 YARS2 MCU LRR1 EIF4A1 UBA2 MRPS31P4 GTF2H3
CTPS1 RAD54B DIAPH3 MTMR2 UBQLN1 GRPEL2 CPSF3 TMEM126B HASPIN OXSM UTP4 DDIAS SLC35F2 COQ2 IMMT CDC45 RP5-862P8.2 RAB28 GMNN SSB RP11-27I1.4 TAF1B SMC2 TPRKB ZUP1
UBLCP1 VTA1 NCKAP1 DESI2 CDC25A NUSAP1 NOP16 HSPA9 TXLNG CCT5 CENPQ ADK PDCD5 DSCC1 GLO1 MRPS10 POP1 EPRS1 ERCC6L RB1 MSANTD4 TWF1 HSPA8 CDK7 MTMR6

Transcription factor: PRMT3 (protein arginine methyltransferase 3)
